Organism: Canis lupus familiaris
Source: Gene Ontology annotations
Aspect: biological process
Evidence codes: IEA electronic annotation; ISS sequence or structural similarity

Genes annotated directly (4):
- DNASE1 (deoxyribonuclease 1): involved in, ISS PMID:29191910
- DNASE1L3 (deoxyribonuclease 1L3): involved in, IEA
- LRP1 (LDL receptor related protein 1): involved in, IEA
- FFAR2 (free fatty acid receptor 2): involved in, IEA

Further genes annotated to more specific terms (12):
- TNF (tumor necrosis factor)
- IL6 (interleukin 6)
- PLA2G2D (phospholipase A2 group IID)
- F12 (coagulation factor XII)
- A0A8I3MKX3
- PTGES (prostaglandin E synthase)
- INS (insulin)
- CCR7 (C-C motif chemokine receptor 7)
- TNFRSF11A (TNF receptor superfamily member 11a)
- ZP3 (zona pellucida glycoprotein 3)
- SELENOS (selenoprotein S)
- NLRP3 (NLR family pyrin domain containing 3)

GO term: regulation of acute inflammatory response
Any process that modulates the frequency, rate, or extent of an acute inflammatory response.
Identifier: GO:0002673
Parent terms: is a regulation of inflammatory response
Regulates: regulates acute inflammatory response
Child terms with annotated genes: Factor XII activation (1); negative regulation of acute inflammatory response (3); positive regulation of acute inflammatory response (7); regulation of acute inflammatory response to antigenic stimulus (4); regulation of acute inflammatory response to non-antigenic stimulus (2); regulation of fever generation (3)
